Gene group: Neuromedin U receptors (NMUR)
Species: Homo sapiens
Database: HGNC gene groups
Description: The neuromedin U receptors are two G-protein coupled receptors which bind the neuropeptide hormones neuromedin U and neuromedin S. There are two subtypes of the neuromedin U receptor, each encoded by a separate gene ( NMUR1, NMUR2 ).
Identifier: HGNC group 239
Parent terms: subgroup of Peptide receptors

Members (2):
- NMUR2 (neuromedin U receptor 2)
- NMUR1 (neuromedin U receptor 1)
